phosphoric ester hydrolase activity (GO:0042578)
Drosophila melanogaster, FlyEnrichr library GO Molecular Function 2018

Set type: genes annotated to a Gene Ontology molecular function

Genes (38):
aay, alph, CG10352, CG11291, CG11425, CG11426, CG11437, CG11438, CG12237, CG12746, CG14212, CG15533, CG15534, CG15739, CG17294, CG2680, CG31924, CG32052, CG32487, CG32488, CG5556, CG5561, CG5565, CG5567, CG5577,
cN-IIIB, Epp, Gs1l, laza, MKP-4, Mkp3, Mppe, PGAP1, Sac1, Ssu72, Tps1, wun, wun2
